IKZF3 (IKAROS family zinc finger 3)
Homo sapiens, ChEA3 tissue library, upper GI

Content: genes co-expressed with the factor in samples of this tissue

Co-expressed genes (300):
PCDHA4, GRAMD4P3, ADAM32, TTC7B, RP11-286N22.8, CA5A, TBC1D8B, TPTEP1, PDE12, KYNU, KLRD1, ACADL, CYP46A1, IL21R, SLC35E3, MYLK3, ZNF471, TMEM212, CA5B, KPNA5, TSLIG3C, FSIP2, ZNF891, REL, CFAP69,
CFAP54, IGHVII-30-43, KCNE4, ZNF556, MIPOL1, FBXO15, TMEM45A, CDKL5, C2CD3, NXPE3, KIR3DX1, LILRB4, RPS6KA5, CCDC169, GPR61, FCRL5, FTO, ZNF80, WDPCP, DDHD1, HLA-DQA1, ZNF480, SHISA9, GNRHR2, SRD5A1,
C15orf40, ACOT11, ZNF765, PGBD2, CNR2, KCNJ15, CCDC122, CALCR, RPL13P6, ZNF101, MCF2L2, CLN3, MGAT4C, RBM20, ZC3H11D, RP11-153M7.3, MEIOC, FAM27D1, XAF1, GBP4, RPAP2, MAB21L3, HTN1, ASB3, SPATA6L,
MOSPD2, SSX6P, MTO1, PARP15, NOPCHAP1, ADAMTSL3, C5AR2, FRK, PPP3R2, MORC4, RP11-61G24.1, NAV3, NEDD4, TRAPPC3L, OPHN1, GPR82, ZNF863P, SCLY, SFT2D2, ZNF774, NOL8P1, CLN5, NFX1, RILPL2, ATP10B,
PUS7L, SULT1B1, AP002962.1, HTR5A, TRIM69, SAG, GYG2P1, MTND5P24, CTD-2282P23.1, RPS15AP36, MTRFR, MPV17L, PEX26, RP11-749H20.3, ATP5F1AP10, ARHGAP28, OPA3, FAM228B, ACBD7, IL9R, FAM153CP, ADRA1A, LCLAT1, TCTN1, PDP2,
RPL7P57, SCIMP, SCML2P1, RPL23AP64, RP11-580J4.1, CCDC180, TFPI, RASGRP3, TRIM72, HNRNPA1P43, ANKRD20A8P, TNFSF14, RP11-567G24.1, ATP9B, FAM221A, FAR2P3, CYSLTR1, SPTLC3, CCDC144A, RP11-115A15.2, SPP2, ZNF490, RILPL1, RP11-177B4.1, LGSN,
ERCC4, GOLGA8G, ASTN2, CCR4, CD8B, ABCA9, SLC9A4, RP11-23J18.1, LYRM7, CHST12, PGBD4, RAD51D, GPR137C, TNFRSF9, CCL5, RP11-570J4.2, ADAMTS4, CATSPERG, SCD5, INTU, AL023875.1, LIMD1, CFLAR, SLC30A4, OR5AK3P,
WTIP, MX2, TPRXL, APCS, TCAF2, CYP21A1P, ZNF383, RP11-195B21.3, SOD2, ZNF506, PEAK1, OR13C5, GJA8, ZNF562, SPPL2A, FAM241A, RAB21, NCKAP1L, SLC1A6, AP4S1, XIAP, SPECC1, SLFN12L, ORAI2, ZNF839,
TMEM247, RP11-451G4.2, ST3GAL2, ROCK1P1, OR5AM1P, SZT2, RPL5P20, YIPF4, ZNF702P, CT45A8, KCNV1, FAM153B, SP100, RBFOX1, FAM111B, LRRC74B, MOBP, AP1M1, HERC2P8, CNKSR3, AC009299.4, ARHGAP22, RP11-639F1.2, HERC2P5, ATP1B1P1,
HNRNPA1P54, SLC25A30, LINC02898, ACSM2A, HSPB9, ZFP42, CTD-2013N17.1, RP11-690G19.4, LILRA6, WDR93, CD3G, SLCO5A1, CYP2G2P, VAV1, LAX1, GABRA6, RP3-428A13.1, SLC22A12, OR5A1, KRT18P35, SUZ12P1, ZNF550, KCNG4, CACNA1A, MTND3P4,
ATXN3, LGI1, ZAN, ZNF785, BLOC1S6, SYTL2, ARHGEF9, FGF5, ABCC9, KCNK6, EFCAB8, ZNF37BP, OR4A40P, TOGARAM2, SLC16A7, FBXL18, BMS1P1, SLC4A8, NUGGC, TRAPPC2, RP11-62H7.3, MDM2, CLEC2A, PSMD9, ZBTB8B,
C4BPB, RPS4XP5, RP11-381O7.3, ATP6V0A2, RCC2P3, KLB, ABRAXAS1, CH17-13I23.3, RPL21P42, SMAD2, GOLGA2P5, RP11-111M22.2, MMS22L, PSG6, RP11-10O17.1, LRRC69, MARCKSL1P2, CTC-281F24.3, PHB1P8, CNTNAP3B, REXO1L1P, RP11-568K15.1, ANKRD20A3P, CTD-2089O24.2, HMGB1P39
